GO term: protein-containing complex localization
Species: Canis lupus familiaris
Database: Gene Ontology annotations
Description: A localization process that acts on a protein complex; the complex is transported to, or maintained in, a specific location.
Identifier: GO:0031503
Synonyms: establishment and maintenance of protein complex localization; protein complex localisation
Parent terms: is a macromolecule localization
Child terms with annotated genes: proteasome localization (2); gamma-tubulin complex localization (1); chromosome passenger complex localization to spindle midzone (1); exocyst localization (5); nuclear pore localization (3); chromosome passenger complex localization to kinetochore (1); neurotransmitter receptor transport (23); neurotransmitter receptor localization to postsynaptic specialization membrane (13); protein-containing complex localization to centriolar satellite (2); intramanchette transport (1)
Aspect: biological process
Evidence codes: IEA electronic annotation; ISS sequence or structural similarity

Genes annotated directly (1):
- BIRC5 (baculoviral IAP repeat containing 5): involved in, ISS

Genes annotated directly: involved in, IEA (5):
- MIOS (meiosis regulator for oocyte development)
- SMAD7 (SMAD family member 7)
- DLG1 (discs large MAGUK scaffold protein 1)
- EZR (ezrin)
- NACC2 (NACC family member 2)

Further genes annotated to more specific terms (49):
AKIRIN2, AP3D1, ARHGAP44, C1QL2, C1QL3, CACNG2, CACNG3, CACNG4, CACNG5, CACNG7, CACNG8, CNIH3, DZIP1, ERBB4, ERBIN, EXOC3, EXOC3L1, EXOC3L2, EXOC3L4, EXOC4, GRIP1, GRIP2, GRIPAP1, IPO9, KLHL21,
LGI1, LHFPL4, LMNA, LMNB1, LMNB2, LRRC1, LRRC7, MZT1, NETO1, NETO2, NSG1, NSG2, PCM1, RAB11A, RAPSN, RCC2, SCRIB, SPAG17, STX1B, STX3, TAX1BP3, TNFAIP2, VPS35, VWC2
